Organism: Caenorhabditis elegans
Source: WormBase phenotype annotations

Genes whose perturbation gives this phenotype (12):
- rga-8 (Rho-GAP domain-containing protein): (allele) WBPaper00006471
- hmr-1 (Cadherin-related hmr-1): (RNAi) WBPaper00005031
- unc-71 (Disintegrin and metalloproteinase domain-containing protein unc-71): (allele) WBPaper00032007
- pst-1 (Adenosine 3'-phospho 5'-phosphosulfate transporter 1): (allele) WBPaper00035477
- unc-73 (CRAL-TRIO domain-containing protein;DH domain-containing protein;Rho guanine nucleotide exchange factor 26;Triple functional domain protein): (allele) WB:WBVar00143616
- hst-6 (Heparan-sulfate 6-O-sulfotransferase): (allele) WBPaper00006471
- hst-2 (Heparan sulfate 2-O-sulfotransferase hst-2): (allele) WBPaper00006471
- sax-3 (Protein sax-3): (allele) WBPaper00032413
- ina-1 (Integrin alpha ina-1): (allele) WBPaper00006471
- sdn-1 (Syndecan;putative syndecan): (allele) WBPaper00026825
- hse-5 (D-glucuronyl C5-epimerase): (allele) WBPaper00006471
- spon-1 (Spondin-1): (allele) WBPaper00032007

Phenotype: commissure handedness defective
Outgrowth of the commissure occurs on the side of the body different from that observed in control animals.
Identifier: WBPhenotype:0001767
Parent terms: is a axon trajectory variant; is a axon guidance variant
